# TUMOR PREDISPOSITION SYNDROME

Organism: Homo sapiens
Source: DisGeNET, all sources
Class: Disease or Syndrome

Score 0.3 or more (1):
BAP1

Score 0.1 to 0.3 (4):
BRCA2, MRE11, PMS2, PALB2

Score below 0.1, mostly text-mined (11):
- FH (fumarate hydratase)
- DICER1 (dicer 1, ribonuclease III)
- BRAF (B-Raf proto-oncogene, serine/threonine kinase)
- ETV5 (ETS variant transcription factor 5)
- NF1 (neurofibromin 1)
- NF2 (NF2, moesin-ezrin-radixin like (MERLIN) tumor suppressor)
- TP53 (tumor protein p53)
- TSC1 (TSC complex subunit 1)
- VHL (von Hippel-Lindau tumor suppressor)
- POT1 (protection of telomeres 1)
- KIAA1549 (KIAA1549)

UMLS: C3280492
